Organism: Xenopus laevis
Source: Alliance of Genome Resources disease annotations
Evidence codes: IEA electronic annotation

Associated genes (2):
- gdf5.S (growth differentiation factor 5 S homeolog): implicated via orthology, IEA based on GDF5 (Hsa)
- gdf5.L (growth differentiation factor 5 L homeolog): implicated via orthology, IEA based on GDF5 (Hsa)

Disease: multiple synostoses syndrome 2
A multiple synostoses syndrome that is characterized by progressive joint fusions of the fingers, wrists, ankles, and cervical spine; characteristic facies, including a broad hemicylindrical nose; and progressive conductive hearing loss and that has material basis in heterozygous mutation in the GDF5 gene on chromosome 20q11.
Identifier: DOID:0081318
Synonyms: SYNS2
Parent terms: is a multiple synostoses syndrome
